Cellular Response to Lipopolysaccharide (GO:0071222)
Homo sapiens, Enrichr library GO Biological Process 2026

Set type: genes annotated to a Gene Ontology biological process
Resource: http://www.geneontology.org/

Genes (125):
ACOD1, ADAM9, ANKRD1, AXL, B2M, BCL10, BPI, CACTIN, CARD16, CASP1, CASP7, CCL2, CCL27, CCL28, CCR5, CD14, CD180, CD200, CD274, CD6, CD68, CD80, CD86, CDC73, CHMP5,
CTR9, CTSG, CX3CR1, CXCL10, CXCL13, CXCL5, CXCL6, CXCL8, CXCL9, DAB2IP, FCAR, GBP2, GBP3, GFI1, GIT1, GSTP1, HCK, HMGB1, HMGB2, IL10, IL18, IL18R1, IL18RAP, IL1A, IL1B,
IL36A, IL36B, IL36G, IL36RN, IL37, IL38, IL6, IRAK1, IRAK2, IRAK3, IRAK4, IRGM, JAK2, LBP, LDOC1, LILRB1, LILRB2, LY96, LYN, MAPK14, MAPK8, MEF2C, MMP3, MMP8, MMP9,
MTDH, MYD88, NFKB1, NFKBIB, NFKBIL1, NLRP3, NLRP7, NOD2, NR1D1, NR1H3, NUGGC, PABPN1, PAF1, PDCD1LG2, PDCD4, PDE4B, PF4, PF4V1, PLAA, PLCG2, PPBP, PPM1E, PRKCE, PTPN22, PYCARD,
RELA, RHOA, SBNO2, SELENOS, SERPINE1, SHPK, STAP1, TICAM1, TICAM2, TLR4, TNF, TNFAIP3, TNFRSF1B, TNFSF4, TNIP1, TNIP2, TNIP3, TRAF6, TRIM41, UPF1, VIM, WNT5A, XBP1, ZC3H12A, ZFP36
